GO term: glycolipid floppase activity
Species: Bos taurus
Database: Gene Ontology annotations
Description: Catalysis of the movement of a glycolipid from the cytosolic to the exoplasmic leaflet of a membrane, using energy from the hydrolysis of ATP.
Identifier: GO:0034202
Synonyms: glycolipid floppase activity (cytosolic to exoplasmic leaflet)
Parent terms: is a floppase activity
Aspect: molecular function
Evidence codes: IEA electronic annotation

Genes annotated directly (1):
- RFT1 (RFT1 homolog): enables, IEA
